# SW756

Organism: Homo sapiens
Source: Harmonizome dataset DepMap CRISPR Gene Dependency
Set type: cell line
Association: gene-cell line associations by sensitivity of cell line to gene knockdown
Measurement: relative cell proliferation

cell line derived from Cervical Carcinoma Tumour (Cell Model Passports, SIDM01174)

Genes (414):
LONRF3 SURF1 SPACA7 COL4A1 GGT6 SLC45A2 ZER1 RASA3 CAMK1G PPP1R26 RAB39B RNF7 ACTL6B NLRP13 PLPP7 FBXL5 F12 ZNF775 AVP C1orf159 NOXA1 CLDN4 FASTKD4 FATE1 GPR68
TAT ALDH18A1 KLHL40 DRC5 MAGIX SRRM4 SPANXN1 CUX2 CAMK2B CDK2AP1 LANCL3 PIMREG CNKSR2 FRZB KCNJ4 TNFRSF25 PCDH7 OR13H1 RTP5 PER2 ADPRHL1 L1CAM S100Z PKN3 B4GALNT3
IMPDH1 RTP3 ATP2A3 BICD2 ARL10 UCKL1 NUBPL HSPA12B PRR22 UBE2F COX14 KSR2 MUC5B EXOC3L4 PAK3 PNMA6A SOCS6 USP21 PPTC7 SULT2B1 CTAGE1 LRRC56 ECEL1 PSD4 SYCE3
KCNG1 GABRQ SEMA3G SMO CREBBP CYP2W1 NME6 MTERF4 ARMC9 RAB11FIP4 SIGLEC1 ATP2B2 NKAPL FUT7 LIPT1 FOXA3 ARSL GAS6 GORASP1 PIP5KL1 GRINA IQSEC3 TNIP2 KDM4B MCF2L
NFU1 TMEM255B COX15 UBE3A CCR2 OCM BHLHA15 ADGRB2 NMBR PID1 ECSIT ISX GAL3ST2 C9orf50 KCNIP2 CDH4 MUS81 TMEFF2 IFT122 DPPA2 CNBD2 COQ7 FOXRED1 TEX29 DOK3
RTL5 FAM110D ARHGAP39 DCUN1D2 STPG3 ASF1B LAIR2 RNF113B GALNT18 NDUFAF6 CACNA1A TDG CDH2 GRTP1 PYCR3 FGF11 WWC1 ZNF629 SDC1 CXorf58 SAP25 MIEF2 PRDM12 TECPR1 RASSF2
CFAP161 FBXW9 IQCE SETD1B BMX ENTPD2 IFITM2 EXTL1 E2F1 ACAD9 ATP13A2 ATPAF2 TFB1M STX1B CCDC106 CCDC51 SHISA5 TP53I13 KCNG4 DMAC1 UBE4B CCR3 AHRR SLC25A10 FNDC1
FBXO42 ACRBP SLITRK2 OTOS F2R RILPL2 NDUFA5 GFUS SBK1 MPV17L NDUFA10 GFM2 CLDN1 B3GNT4 MTFMT MAPK1 KCNK9 OR4D5 NDUFB5 SLC39A4 NDUFV2 RTN4IP1 BNIP5 APOBEC1 SPACDR
CMPK2 MTG1 MYO7A COL8A2 MST1R ZNF606 PROB1 CLUH NUDT1 LRRC43 NDUFAF7 ENC1 OGG1 IBA57 PRODH IGDCC3 PARP10 CATSPERQ ARIH2 MKRN1 TUBB3 ITGB2 ANO9 FASTKD5 PCNP
ANKRD24 SUCLA2 SLCO4A1 GPR37L1 FAM222A GPD1 NGRN RHOXF2B PSD2 NUCB1 ARID5A MTIF3 SLC25A19 EPS8L2 CRYGB JHY CCDC6 PRR35 SPIRE2 RAB13 NDUFAF5 DBN1 GRSF1 UBL4A GCGR
FBXL6 ZBTB45 MYO1H CACNA1B IYD HNRNPLL GPR34 FDX1 CHRND CLDN7 NRTN RNF139 TSNARE1 DCAF4 GATB POMGNT1 GPR31 DENND10 MRPL2 ADCY3 PLXNA3 NME5 TRAPPC14 DCLK2 SLX9
NDUFC1 COQ6 DUS3L ADRA1D PCDH20 COA6 DCAF15 FAM161B ADCYAP1R1 ST6GALNAC6 JADE3 SACK1C PTGDR ABCC3 SLC4A5 PMEL CASR NDUFS7 APEH PPY COX18 RAP2A NDUFV1 SRPK3 ATP5PO
PRSS50 GSDME CARS2 COQ5 ZBED11 PTPN6 CSPG5 SCO2 HES7 GPR35 ALOX15 ARX FUCA2 TSPEAR ZNF862 SALL4 PYURF C1S TMEM119 SLC7A3 ANXA7 DARS2 CTAG2 COX10 PPARGC1B
SPNS2 PLA1A MRM2 DPPA5 TULP4 ANHX TMEM63A NRDC ZNF71 PITRM1 AASDHPPT TIMMDC1 GAL3ST1 NDUFS3 PRND MYT1L LRRC37B BRD9 UCP1 PROZ PDSS1 MCRIP2 TUBB4A PET100 RPH3A
MYO3B FETUB SLIT3 EGLN2 STX11 HIGD2A PPP1R13L ASPG SPACA1 AKTIP BARHL1 NDUFAF4 ZNF831 CIMIP7 SKOR1 IFNLR1 SHKBP1 TRANK1 AK1 C6orf136 SYT17 PIWIL3 SOHLH1 ZNF705B ADGRL1
UGT8 EGR1 NEU4 GDPGP1 TET3 DCDC2 TMEM242 SYPL2 TP53I3 OLFML3 GSAP CCNC FGF14 LFNG TLR9 HCRTR1 CRB2 FLOT1 KIF15 MTRF1L TMUB1 VWA3A COL17A1 DLD MRPL48
OCM2 HELT ZNF322 SVEP1 SPDYE4 UQCR10 CHP2 SPANXN3 PGLYRP1 SLC35D3 MYL12A PPP1R13B ARMC12 PIANP

Link: https://depmap.org/portal/cell_line/ACH-001402
